Set: DNA replication (GO:0006260)
Species: Drosophila melanogaster
Database: FlyEnrichr library GO Biological Process 2018
Set type: genes annotated to a Gene Ontology biological process

Genes (40):
- Orc5 (Origin recognition complex subunit 5)
- Mcm2 (Minichromosome maintenance 2)
- pita (pita)
- Orc3 (Origin recognition complex subunit 3)
- Prim1 (DNA primase subunit 1)
- Orc2 (Origin recognition complex subunit 2)
- CG3430 (uncharacterized protein)
- EndoG (Endonuclease G)
- Top1 (Topoisomerase 1)
- PolQ (DNA polymerase theta)
- RfC38 (Replication factor C 38kD subunit)
- RecQ4 (RecQ4 helicase)
- RfC4 (Replication factor C subunit 4)
- PolA1 (DNA polymerase alpha subunit 1)
- CG8142 (uncharacterized protein)
- Pif1 (Pif1 DNA helicase)
- Prim2 (DNA primase subunit 2)
- PolE2 (DNA polymerase epsilon subunit 2)
- dup (double parked)
- PolE1 (DNA polymerase epsilon subunit 1)
- SuUR (Suppressor of Under-Replication)
- PCNA (Proliferating cell nuclear antigen)
- Cdc45 (Cell division cycle 45)
- Mcm10 (Minichromosome maintenance 10)
- Dref (DNA replication-related element factor)
- kin17 (kin17)
- RPA3 (Replication protein A3)
- PolG1 (DNA polymerase gamma subunit 1)
- RfC3 (Replication factor C subunit 3)
- fs(1)Ya (female sterile (1) Young arrest)
- Mcm6 (Minichromosome maintenance 6)
- RecQ5 (RecQ5 helicase)
- Gnf1 (Germ line transcription factor 1)
- dpa (disc proliferation abnormal)
- PolA2 (DNA polymerase alpha subunit 2)
- RPA1 (Replication protein A1)
- PolG2 (DNA polymerase gamma subunit 2)
- Orc6 (Origin recognition complex subunit 6)
- PolD1 (DNA polymerase delta subunit 1)
- Ctf4 (Chromosome transmission fidelity 4)
